Organism: Homo sapiens
Source: Harmonizome dataset HMDB Metabolites of Enzymes
Set type: metabolite
Association: protein-metabolite associations by manual literature curation
Measurement: association by literature curation

Genes (18):
- GUSB (glucuronidase beta)
- UGT1A1 (UDP glucuronosyltransferase family 1 member A1)
- UGT1A10 (UDP glucuronosyltransferase family 1 member A10)
- UGT1A3 (UDP glucuronosyltransferase family 1 member A3)
- UGT1A4 (UDP glucuronosyltransferase family 1 member A4)
- UGT1A5 (UDP glucuronosyltransferase family 1 member A5)
- UGT1A6 (UDP glucuronosyltransferase family 1 member A6)
- UGT1A7 (UDP glucuronosyltransferase family 1 member A7)
- UGT1A8 (UDP glucuronosyltransferase family 1 member A8)
- UGT1A9 (UDP glucuronosyltransferase family 1 member A9)
- UGT2A1 (UDP glucuronosyltransferase family 2 member A1 complex locus)
- UGT2A3 (UDP glucuronosyltransferase family 2 member A3)
- UGT2B11 (UDP glucuronosyltransferase family 2 member B11)
- UGT2B15 (UDP glucuronosyltransferase family 2 member B15)
- UGT2B17 (UDP glucuronosyltransferase family 2 member B17)
- UGT2B28 (UDP glucuronosyltransferase family 2 member B28)
- UGT2B4 (UDP glucuronosyltransferase family 2 member B4)
- UGT2B7 (UDP glucuronosyltransferase family 2 member B7)

Gene set: Pregnanediol-3-glucuronide
Link: http://www.hmdb.ca/metabolites/HMDB10318
